ZNF782 (zinc finger protein 782)
Homo sapiens, ChEA3 tissue library, upper GI

Content: genes co-expressed with the factor in samples of this tissue

Co-expressed genes (300):
NAP1L4P1, TM9SF3, BRINP1, ZNF624, AP000769.1, ZHX1-C8orf76, PIKFYVE, SYNE2, LDLRAD4, PCDHGC4, FBXL13, ANKZF1, NAB1, ZNF141, ERLIN2, CHKB, RANBP2, WWC2, PCF11, ATP5PDP4, GPR88, CLK2, RP11-341D18.6, ATP6AP1, EEF1A1P30,
ECPAS, WNT5B, RPL7AP71, LYST, SLC67A1-AS, RP11-365D9.1, AC005189.6, U40455.1, DCAF13P3, RPS4XP4, DDB1, ABRA, CLDN20, RP11-44F21.4, ZNF235, PCMTD1P2, RP11-123M21.2, CTDP1, RPS10P28, AC098614.1, CRACR2B, RP3-405J10.5, SPEN, GOLGB1, PLCH1,
BMS1P10, NOS3, ZC3HC1, RP11-385J1.3, SIDT1, ZNF142, UTY, RP11-287D1.3, TNRC6A, TNPO1, ENPP7P11, DST, SH3RF2, CALCB, PRKAR1A, CGNL1, EXOG, ABCA6, LDHAP2, ANKRD61, RP11-680H20.1, PCDHGB7, CD2AP, CACNA2D3, VPS13C,
TMED8, FSTL4, KHDC1L, ZNF75BP, NPC1, EHBP1, UBASH3A, AC109631.1, CCR9, CDC20P1, PRSS48, ACTR3C, HAUS7, CHN2, PCM1, AKAP13, GSTA9P, AGGF1P3, MAP3K1, MTF2, PLCG2, PPEF2, ADAM11, ZDHHC1, WAC,
IFNK, AP000275.65, ZNF485, ZNF534, FAM153A, CNTF, EIF4B, RP11-267M23.6, OR2A7, BTAF1, SLC22A13, RGPD8, RNF39, DNAJC13, ASH1L, LRRC37A9P, ATXN1, INTS7, RPL7AP8, CLEC4A, RP11-392P7.1, FAR1, KIDINS220, MTARC2, RP11-529K1.3,
RP11-420H19.3, PRR5L, SULF1, WFDC2, HECTD1, RPL12P9, DDX11L2, PCDHGB9P, TNPO1P2, RP11-343C2.10, LPA, ZNF808, CAPN8, AL772307.1, ETDB, DTX3L, MYO5C, AL513122.1, SNX18P14, RP11-460N20.4, VPS9D1, HAUS6P3, SINHCAFP2, RP1-37M3.8, HIP1R,
HMGB3P31, TMEM97P1, ACTG1P12, RSL24D1P1, LINC01556, PLLP, RP11-306I1.1, AC073135.8, CICP6, PAFAH1B1, AL022578.1, H4C2, CTAGE15, TKTL1, RHOT1P2, RP11-428P16.2, HARS2, BTG3P1, TAS2R19, TM9SF2, VPS13B, KALRN, ASCL4, NIN, VPS8,
ACTR6, RPL7P46, DDX43P1, TNPO1P3, JSRP1, FHP1, TP53TG3C, TERF1P1, ZNF602P, RP11-452D2.1, ALOX5, RP11-119H12.4, ERAP1, AC009961.2, POC1B, AKAP1, HNRNPA1P16, ZBTB1, RP11-159H3.1, GP1BA, KLRC4, TACR3, PP2D1, BMS1P12, HMGN1P15,
RP11-409K15.1, RP11-241F15.10, SYNGAP1, ST8SIA3, XPO6P1, SPMIP11, RGS6, CEP164, AC096921.2, EXOSC3P1, RNASET2, RP11-491H9.3, SETP9, HDAC1P2, SMG1, CFAP144P1, RYK, ZSWIM3, GABRB1, RP11-419L20.2, SS18, GRAP, SNRPCP9, BRD7P5, OGA,
RASSF6, RP11-691N7.6, PRSS54, TMEM163, AMPD2, RPL12P10, ZCCHC2, SENP6, LRRC66, TNN, RP11-777B9.1, FAM185BP, ZNF623, DOP1A, SLC13A3, RP11-543B16.1, DNAJB5, PAOX, PPIAL4A, RPS20P24, NBN, NANOGP5, AC012671.2, RPL7P19, HNRNPH1P1,
RP11-404O13.4, RP11-473P24.2, FRG1CP, ARHGEF38, CTA-313A17.3, AC007041.2, VAV1, NLRP10, GALNT4, RIMBP3C, RP11-311B14.1, PISD, UMPS, POTEB3, NAA30, TC2N, PRDM2, RP11-73M18.11, CTD-2027I19.2, DDX17, SPTBN1, RP11-521A24.1, PAWR, MTND2P26, ATP11B,
NRIP1, SMG1P3, PDE1B, ILDR1, NFYA, RP11-713H12.1, LARP4, MTRNR2L8, GRIP1, AP004289.2, STK36, RPS10-NUDT3, RP11-470B22.1, ARHGEF12, RP11-56H7.2, EPS15, LRSAM1, CTD-2509G16.1, RPEL1, RP3-347M6.1, MPP7, SARAF, AKAP17A, TAS2R31, GCGR
